# StemCell_Scian04_29genes

Organism: Homo sapiens
Source: GeneSigDB
Tissue: Stem Cell
Study organism: Human
Platform: affy_HG-U95Av2
Source paper: PMID 15077194, table11

Table 1. Representative example of genes transactivated by p53-D281G in H1299 cells Two separate microarray experiments were performed with the HC5 and H-281G-5 cell lines. Analysis of the data was done using the Microarray Analysis Suite 4 (Affymetrix). Genes reported as absent in the control cell line as well as the mutant p53-expressing cell line were filtered out prior to selection of the genes. The average fold of activation is given in the table

Genes (21):
TERT, PLAUR, TGFA, ERBB2, NR2C1, RASSF2, ASNS, DGCR6, IGF2, CEBPB, PTGER1, TFDP1, PCCA, JUNB, CTIF, ERCC1, SEPTIN10, ATG4B, E2F5, MTMR11, NPHP4
